Organism: Mus musculus
Source: Alliance of Genome Resources disease annotations
Evidence codes: IEA electronic annotation

Associated genes (1):
- Msh5 (mutS homolog 5): implicated via orthology, IEA based on MSH5 (Hsa)

Disease: spermatogenic failure 74
A spermatogenic failure characterized by nonobstructive azoospermia due to complete meiotic arrest at the spermatocyte zygotene or pachytene stage that has material basis in homozygous mutation in the MSH5 gene on chromosome 6p21.33.
Identifier: DOID:0070573
Synonyms: SPGF74
Parent terms: is a autosomal recessive disease; is a spermatogenic failure
